Set: Postaxial polydactyly-anterior pituitary anomalies-facial dysmorphism syndrome ORPHA:420584
Species: Homo sapiens
Database: Enrichr library Orphanet Augmented 2021
Set type: genes associated with a disease
Resource: http://www.orphadata.org/

Genes (101):
- COL6A1 (collagen type VI alpha 1 chain)
- CALD1 (caldesmon 1)
- SMARCA1 (SNF2 related chromatin remodeling ATPase 1)
- ANTXR1 (ANTXR cell adhesion molecule 1)
- RND3 (Rho family GTPase 3)
- NUAK1 (NUAK family kinase 1)
- NES (nestin)
- ADGRL2 (adhesion G protein-coupled receptor L2)
- AADAT (aminoadipate aminotransferase)
- GNG12 (G protein subunit gamma 12)
- LARP6 (La ribonucleoprotein 6, translational regulator)
- CNN3 (calponin 3)
- MAP1B (microtubule associated protein 1B)
- COL5A1 (collagen type V alpha 1 chain)
- OBSL1 (obscurin like cytoskeletal adaptor 1)
- FZD7 (frizzled class receptor 7)
- TMEM47 (transmembrane protein 47)
- LRP4 (LDL receptor related protein 4)
- SNAI2 (snail family transcriptional repressor 2)
- MID1 (midline 1)
- GLI2 (GLI family zinc finger 2)
- COL4A2 (collagen type IV alpha 2 chain)
- AKAP12 (A-kinase anchoring protein 12)
- ADAMTS7 (ADAM metallopeptidase with thrombospondin type 1 motif 7)
- CAP2 (cyclase associated actin cytoskeleton regulatory protein 2)
- SCARA3 (scavenger receptor class A member 3)
- GFPT2 (glutamine--fructose-6-phosphate transaminase 2)
- FHOD3 (formin homology 2 domain containing 3)
- EDIL3 (EGF like and discoidin domains 3)
- DENND2B (DENN domain containing 2B)
- TEAD1 (TEA domain transcription factor 1)
- PTPN21 (protein tyrosine phosphatase non-receptor type 21)
- GJA1 (gap junction protein alpha 1)
- TENM3 (teneurin transmembrane protein 3)
- CCN1 (cellular communication network factor 1)
- DPYSL3 (dihydropyrimidinase like 3)
- FLNC (filamin C)
- SLIT2 (slit guidance ligand 2)
- SH3PXD2B (SH3 and PX domains 2B)
- FBXL7 (F-box and leucine rich repeat protein 7)
- NCKAP1 (NCK associated protein 1)
- EGFR (epidermal growth factor receptor)
- PARVA (parvin alpha)
- FAT1 (FAT atypical cadherin 1)
- MAGI1 (membrane associated guanylate kinase, WW and PDZ domain containing 1)
- DDAH1 (dimethylarginine dimethylaminohydrolase 1)
- COL4A1 (collagen type IV alpha 1 chain)
- ARHGEF10 (Rho guanine nucleotide exchange factor 10)
- NXN (nucleoredoxin)
- TJP1 (tight junction protein 1)
- PXDN (peroxidasin)
- LAMB1 (laminin subunit beta 1)
- BOC (BOC cell adhesion associated, oncogene regulated)
- FKBP10 (FKBP prolyl isomerase 10)
- CACNA2D1 (calcium voltage-gated channel auxiliary subunit alpha2delta 1)
- SFRP1 (secreted frizzled related protein 1)
- RAI14 (retinoic acid induced 14)
- ADAMTS12 (ADAM metallopeptidase with thrombospondin type 1 motif 12)
- IL17RD (interleukin 17 receptor D)
- FIGN (fidgetin, microtubule severing factor)
- COL1A1 (collagen type I alpha 1 chain)
- KIRREL1 (kirre like nephrin family adhesion molecule 1)
- GPR161 (G protein-coupled receptor 161)
- CCN2 (cellular communication network factor 2)
- YAP1 (Yes1 associated transcriptional regulator)
- MPDZ (multiple PDZ domain crumbs cell polarity complex component)
- CACHD1 (cache domain containing 1)
- COL5A2 (collagen type V alpha 2 chain)
- SYDE1 (synapse defective Rho GTPase activating protein 1)
- SH3BP4 (SH3 domain binding protein 4)
- ADAMTS15 (ADAM metallopeptidase with thrombospondin type 1 motif 15)
- GPR176 (G protein-coupled receptor 176)
- CHST3 (carbohydrate sulfotransferase 3)
- FAT4 (FAT atypical cadherin 4)
- GPC1 (glypican 1)
- DOCK1 (dedicator of cytokinesis 1)
- IGDCC4 (immunoglobulin superfamily DCC subclass member 4)
- PTPN14 (protein tyrosine phosphatase non-receptor type 14)
- COL12A1 (collagen type XII alpha 1 chain)
- FSTL1 (follistatin like 1)
- FGF2 (fibroblast growth factor 2)
- PLS3 (plastin 3)
- DZIP1 (DAZ interacting zinc finger protein 1)
- FBLN1 (fibulin 1)
- GLI3 (GLI family zinc finger 3)
- PTPRG (protein tyrosine phosphatase receptor type G)
- PCDH18 (protocadherin 18)
- SERPINH1 (serpin family H member 1)
- EDNRA (endothelin receptor type A)
- AMOTL2 (angiomotin like 2)
- LIFR (LIF receptor subunit alpha)
- KIF7 (kinesin family member 7)
- HSPA12A (heat shock protein family A (Hsp70) member 12A)
- MEIS3 (Meis homeobox 3)
- GPX8 (glutathione peroxidase 8 (putative))
- MFAP2 (microfibril associated protein 2)
- FERMT2 (FERM domain containing kindlin 2)
- DCBLD2 (discoidin, CUB and LCCL domain containing 2)
- RBFOX2 (RNA binding fox-1 homolog 2)
- ENAH (ENAH actin regulator)
- ROR1 (ROR family WNT receptor 1)
